# abnormal sympathetic nervous system physiology

Organism: Mus musculus (genes given as human orthologs)
Source: Harmonizome dataset MPO Gene-Phenotype Associations
Set type: phenotype
Association: gene-phenotype associations from phenotyping studies of knockout mice
Measurement: association by various assays depending on phenotype

any functional anomaly of the part of the autonomic nervous system that innervates smooth muscle, cardiac muscle and glands and mediates the body's response to stressful situations (Mammalian Phenotype Ontology, MP_0004183)

Genes (22):
CACNA1B OXT ACHE LEP FGF2 GPSM1 CALCB DRD5 NTRK1 VAV3 ADRA1B REN FFAR3 PRKAA2 EDN1 CYP19A1 ARL6 AKAP10 AVPR1A MAGED1 AGTR2 PIRT

Link: http://www.informatics.jax.org/searches/Phat.cgi?id=MP:0004183
